# hsa-miR-3187-3p

Organism: Homo sapiens
Source: ENCORI (starBase), predicted sites supported by Argonaute CLIP-seq

Targets (844):
TNS3 MAPK8IP3 DCUN1D5 ADAR GPATCH2L DNAJB12 MARCKSL1 ANGPTL2 SLC25A17 TMBIM1 UBXN1 AC068946.2 ARIH2 SEPTIN9 TRIM28 LONRF2 TTYH3 CENPO TUSC1 FAM53C MSANTD4 ZNF672 POGZ SLC25A37 HPSE
G6PC3 PLAU FBN2 LLGL2 MIMS2 RRAS2 WNK2 FGD6 CLTB RFFL STK4 CPLX2 KIAA0753 SLC25A29 AC009879.3 PER2 TNPO2 CHST12 PIK3R2 SACK1G DNM1 CLCN5 THRA UBR4 FURIN
TADA3 SLC16A6 PLA2G12A HEATR3 TIPIN ZBTB8A PAFAH2 ABLIM1 SLC35A4 SLC25A22 ARMCX5-GPRASP2 SGPL1 SLC30A7 SENP5 SEMA7A KMT2A MID1 LPP MIER3 NT5DC3 FUNDC2 PNPO LDB3 DUSP3 ATP6V0D1
GPR153 SUCLG2 ATRIP ITSN1 PDXK BCAS1 UQCRC1 PMP2 NCAPD2 MRPS2 PDXP KPNA6 SGTB TRIM44 SZRD1 KDELR1 FAM177A1 SLC38A7 TIMCC SWAP70 TICRR P4HB PDCD1LG2 ATPAF1 MTA1
PEG10 TRAK1 CERS1 RBM47 MAP4K3 GGA3 MDM2 CFL2 GOLGA3 LPL TUBA1A SLC6A11 TSPAN14 DNAJC16 ARHGAP35 EGLN1 CUX1 TRIM62 PEF1 DHCR24 TNFAIP1 PLIN4 AVL9 TIMM17A MDN1
FAM219B STAMBPL1 TMEM127 RHOC FGF1 PRKCA BACH1 IPO9 PIK3C2A RRM1 TMEM268 ANKRD10 MYO18A AKAP12 QSOX1 MFAP3 SLC7A1 TBC1D5 PTRH1 AP001931.1 PIK3R3 SPCS3 CCDC47 CCSER2 RNF8
NFAT5 EHD3 UBE2V2 STK35 ASB6 DPY19L1 CNTNAP2 ATP1B2 ACVRL1 PDHX XPNPEP3 C6orf89 CCN5 BICD1 RAB3C CRIP2 MVB12B STK17A HECTD4 TIPARP PRR14L CRIPT WDR26 IGFBP5 C11orf24
SS18L1 EGR1 TMEM106B ARID1A PCDH9 TTPAL ZNF618 ALKBH5 WASF2 SLF2 POLR1E QSOX2 MDM4 TBC1D12 SLC46A1 AL445524.2 STK40 ABCA1 TUBG1 AP000944.5 SIKE1 ASB1 PGRMC2 CCNI PRDM1
ZNF496 RADX PDK4 P2RY11 CCDC28A RSF1 GPATCH8 TBL1XR1 PREX1 RPS6KA2 KANSL3 CAPRIN1 DYRK2 CNOT6L CBX5 SLIT1 RNF41 KCNJ3 CCDC149 EPHB2 CKMT1A NCALD SULF2 UNKL ABL2
UGT8 SDC2 INF2 KSR1 CYP2R1 COIL ABI2 NDUFA10 TMED4 TMEM192 INTS14 FOXO3B RANBP10 PAPSS2 PKD1 CNOT1 CREB3L2 PPP2R5A OSBPL2 ACAD11 KMT2C TRMT2A CTIF MAFG PPTC7
BLMH APPBP2 PDIA5 DST NLN ATF3 RNF213 ANAPC5 EDIL3 NIPA1 ZSWIM8 GCN1 MMD CHSY1 DNAL1 TPP1 INO80E CCDC97 DBNL SCD5 COA1 FOXRED2 MYCT1 PLAGL2 AP002748.5
HMGA2 KREMEN1 NALCN ROMO1 TOR2A MACF1 IBA57 OAS2 DNPEP WSB2 CTDSPL2 PTPA LRPAP1 NPHP3-ACAD11 TNFRSF21 IGF1R HIBADH SRP54 XIRP2 PRDM16 ATP1A2 ANK3 SIDT2 AC007192.1 TNRC6C
JADE1 AL031708.1 ELMO2 ZNF527 CHM ATP11B CBL SEPSECS ZC3H7B NAA15 C19orf25 SEC62 ANTXR1 KCTD10 ARNT SLC23A2 FBXW7 NF2 ZNF106 EXT1 TBC1D25 ERRFI1 RRM2B RAP1B CRAMP1
NUP98 EAF1 PIAS2 FADS2 TUBA1C ARHGAP44 TANGO2 TMEM181 YOD1 ZKSCAN1 FAM107B MLST8 RHOA SMAD9 GTPBP2 MRPL21 DDI2 CAMSAP1 CXCL2 ARL15 E2F2 ATP5MC1 COX11 MON1B UBA5
SERBP1 FAF2 LHFPL2 SERPINB9 MMRN2 KIAA0408 CLSTN2 MTX3 TRIM4 JMY CNOT9 GFOD1 FBXO32 ALDH9A1 SFT2D2 ITPRID2 EIF1AD AP000295.1 TMEM201 FBN1 KDM6B DCTPP1 TMEM121B CCDC86 AC026954.2
NUP58 ARHGDIA DDX3Y BTBD1 DDX3X SLFN5 FUBP3 TREX1 ERFE ABTB1 AP1M1 NEK6 ZHX3 PLK2 VPS39 DAAM1 NFE2L1 PTX3 ECE1 KLHL18 MARF1 SESTD1 TTN PANK2 PRKAR1A
TRPM4 NEB RTF2 RETREG3 KLF12 MSRB3 PPM1L GAPVD1 MGAT4A PTPRE NIPAL2 CCDC50 LTBP2 EDEM3 EIF5 SUV39H2 RPS2 UBE2D3 DCTN5 TBK1 U2AF2 ZNF512B P3H4 SMG5 BTG2
CNBP WIZ DIP2B SYN3 PLXNA1 UNC119B RASSF2 UACA UQCRB ABCD1 VCPIP1 RARS1 SDC3 ING5 FOXJ3 SLC25A42 APLP2 BGN OXA1L DDX5 UBE2H TRIM65 FAM114A1 EMC4 CLIP1
PLEKHA1 ARL1 SMPD3 RPLP0 RNF152 PIP4K2C CTNND1 AHNAK CSDE1 PDPN STMN1 SLC17A5 ITPRIP ZMAT3 EIF4B ZC3H12C NEIL2 CCND3 CHPF DDX54 MGA TOM1L2 MED22 GTF3C4 ZNF621
DOLPP1 RPS21 DPYSL5 PTTG1IP SRSF4 SYNJ2 PIP5K1C BRI3BP GNAI2 GMCL1 RNF19A CSTF1 SLC39A13 ACTG1 CTTNBP2NL SMAD3 LAD1 SH3TC2 ZFYVE26 ITPRIPL2 PPP6R3 RPL23A EARS2 VMA21 ARID3B
RPL15 AC004223.3 NR6A1 SRSF6 FAAP100 UNC13B EMC1 HELZ CPSF7 EIF4EBP2 CDK6 CEP170B MSH2 CSRNP3 NRAS POFUT1 MRAS PPM1H ERO1A IGF1 GPR176 LRP10 CRIM1 RPS6KA3 PRPS2
WBP2 SRSF2 JOSD1 RGMA PEX19 CILK1 SYT4 TANC2 RNF157 Z83844.2 PRRG1 BBS1 POLA2 ARHGAP29 CFLAR TUT7 DENR PLEKHB2 MFN2 SHC1 ARNT2 ETV5 AKAP6 PLXND1 TMX2
PANK3 UGCG NR3C1 CCDC127 MXRA7 CPSF6 MTMR9 ZDHHC21 NF1 VPS26C TNRC6A SATB1 SPTLC2 COPS7A INPP5D FAM20B C1orf116 ZNF717 ANKIB1 BRD9 DSTYK SORL1 SPECC1L-ADORA2A ADGRD1 THRB
DAPK1 FOXN3 KDM5C ZNF451 PLEKHG1 RAB2B YWHAZ PALM2AKAP2 HRNR HEXIM1 GPRASP3 CTSB PHF20 CIT APBB2 SEMA3C KIF1B TFDP2 ZFAND3 TMEM67 DNAJB1 PTPN1 RAP2C STOML2 RHBDF1
GLCCI1 CRK LRP6 ACAP2 LRATD1 NEDD9 DAAM2 CNTN2 CD74 MAP3K3 MAN1A1 HSPA12A MTMR4 TLCD5 CCL2 KLHL21 IFNAR1 TEX261 MYRIP DTNA IFIT5 MATR3 VTA1 PPARA PTPN14
COMMD2 PINK1 PPIF AP001931.2 SHROOM4 AR IFNAR2 G6PD ZNF266 OARD1 GRAMD1B AMMECR1L ENTR1 ZNF805 LDLRAD3 FKBP15 GRB10 TNFRSF1B ATOH8 BCL9L SNX9 LAPTM5 EHHADH RBPJ GDF1
NAV1 ZNF704 PPA2 FLNA NKAPD1 SSH2 ZMPSTE24 AP2B1 GRB7 HEATR5B DHTKD1 UCHL1 ZFAND5 DGCR2 FBXO17 SPECC1L GOLGA2 ADD2 TM4SF18 KIAA1549 PTPN11 RHOBTB3 BET1L NADSYN1 STXBP4
EPG5 UBE2E1 CHRM3 CPD HMGCS1 MYO9B GPS2 MCM2 LONRF1 LYRM2 ZNF318 TGFBI CLEC16A NPLOC4 SEMA6A FTO SOX9 LPCAT4 ZYG11B AFF1 BORCS6 NUP50 ZNF142 NOVA1 TBC1D24
GLCE MPHOSPH9 CRKL VLDLR HIF1AN DESI1 PEAK1 NUCKS1 MBP TGFBR1 COL5A1 GPD2 ITGB5 PTCHD1 MTCL2 NCAPH2 PDZD2 GPR157 PRPF8 SCAMP3 SPG21 RACK1 SOX13 UMPS SNTB2
FADS1 ABLIM3 VKORC1L1 AL096711.2 RASA1 ZBED10P SLC6A15 SIPA1L3 ZNF526 TNS1 FLOT2 LAMC1 GLYR1 CLN8 DCAF10 RBMX PGK1 HYOU1 MBNL1 ATG9A ABHD18 ANXA6 SIRT7 CYB561 XPO7
WDFY3 DCAF7 GINS3 TUBA1B ZKSCAN8 RUSC1 PDGFB TRAM2 PAK1 NAMPT FOSL2 CKM EYA3 ZNF264 G3BP1 COASY ATP8B2 LEPROTL1 SUMO3 LY6K CSNK2A1 EDA BCAR1 RAB3B MAGT1
ZNF24 PEX26 PCDH1 DOCK9 RAPGEF5 TMEM132B DDX42 POC1A RIMKLB NDUFA1 IBTK NHLRC2 RPGR PCSK6 VXN PPP1R12B SAMHD1 NSFL1C NUP43 CD44 RTL10 ZNF326 PYGB ZRANB1 AGO2
H2AZ2 PDRG1 HPCAL4 BTRC ADCY9 MGAT1 TNRC6B BLOC1S5 TSTD2 ATXN1 SMC3 SELENOI USP9X SMPD4 CCPG1 MAT2B SLC71A2 SCN2A ARCN1 ZBTB39 SPATA7 ACVR1B PLAT TAOK1 EPS8L2
PRSS23 RELT MTCH1 PDCD11 IP6K2 HHEX SLC19A1 SKI MEX3C MOGS LAMP2 ZNF248 INTS6 FN1 C18orf54 ACIN1 KIAA1549L CNOT6 CTTNBP2
